GO term: toll-like receptor TLR1:TLR2 signaling pathway
Species: Homo sapiens
Database: Gene Ontology annotations
Description: The series of molecular signals initiated by a ligand binding of a heterodimeric TLR1:TLR2 complex, followed by transmission of the signal by the activated receptor, and ending with the regulation of a downstream cellular process, e.g. transcription.
Identifier: GO:0038123
Synonyms: TLR2:TLR1 signaling pathway; toll-like receptor TLR1:TLR2 signalling pathway
Parent terms: is a toll-like receptor signaling pathway
Aspect: biological process
Evidence codes: IDA direct assay; IEA electronic annotation; ISS sequence or structural similarity

Genes annotated directly (4):
- SCIMP (SLP adaptor and CSK interacting membrane protein): involved in, ISS; IEA
- TLR1 (toll like receptor 1): involved in, IDA PMID:16880211
- TIRAP (TIR domain containing adaptor protein): involved in, IDA PMID:17322885
- TLR2 (toll like receptor 2): involved in, IDA PMID:16880211
